# cytoophidium

Organism: Drosophila melanogaster
Source: FlyBase phenotype annotations (phenotypic class, or the anatomical structure affected)

Genes whose perturbation gives this phenotype (2):
- Cbl (Cbl proto-oncogene): Cbl<BB28> (adult stage, female, somatic clone) PMID:26482795; Cbl<F165> (adult stage, female, somatic clone) PMID:26482795; Cbl<F165> (somatic clone, third instar larval stage) PMID:26482795
- Ctps (CTP synthase): Ctps<e01207> (germline clone) PMID:23459760; Ctps<d06966> (germline clone) PMID:23459760
